PMC8045172-13018 2021 2402 MOESM1 ESM.txt--AA TEAD1
Homo sapiens, Enrichr library Rummagene transcription factors

Study: PMC8045172
Set type: gene sets mined from supplementary tables of open-access papers
Resource: https://rummagene.com/

Genes (432):
AATF, ABCC3, ABTB2, ACVR1B, ADA, ADM, ADO, AFF1, AGA, AIF1, AK1, ALAD, AMIGO2, AMPH, ANGPTL2, ANGPTL7, ANKH, ANXA11, ANXA4, AOC2, AOX1, AP5M1, APOD, APOLD1, APOO,
AR, ARHGAP26, ARHGAP33, ARID5A, ARID5B, ARL2BP, ARL4C, ARL5A, ARL6IP5, ATF3, ATF4, ATP5MC1, ATP5MK, ATRN, B3GALNT1, BAZ2A, BCL6, BET1, BEX4, BHLHE40, BLOC1S3, BMP2, BORA, BPGM, BRD4,
BTG1, BTG3, C1GALT1C1, C1QTNF3, C2, C4A, C4B, C4B_2, CAAP1, CACNA1I, CAPG, CAPZA1, CBLB, CBX7, CCDC28A, CCN1, CCNG2, CD4, CD44, CDC42EP4, CDH11, CDK11A, CDK11B, CDK14, CDK2,
CDK5, CDKN1A, CDV3, CEBPB, CEBPD, CEBPZ, CERK, CFI, CFLAR, CHKA, CIT, CLCN4, CLDN5, CLIC3, CLP1, CNOT8, CNPY2, COL1A1, COL3A1, COL7A1, COL8A1, COL8A2, CORO1A, CRELD2, CRIP1,
CTH, CUL2, CYB5A, CYP4B1, CZIB, DCAF7, DDIT3, DDIT4, DENND1A, DENND1B, DENND3, DHFR, DHFR2, DMPK, DMWD, DNAJC10, DNAJC15, DNAJC9, DOCK6, DOK1, DOLK, DPT, DYM, DYNC2I1, E2F3,
ECE1, EFNA1, EIF1, EIF2B2, EIF3I, ELOVL4, EMC7, EMC9, EML1, ENC1, ENOX1, ERCC8, ERN2, EXTL2, FADD, FAM114A1, FAM162A, FAM171A1, FANCF, FAP, FBLN1, FBLN2, FBLN5, FEZ2, FGF14,
FGGY, FLRT2, FLT1, FMO5, FNBP4, FOLR1, FOXC2, FOXO3, FRMD4A, FUCA1, FUT1, FUT4, FUT8, FZD1, FZD7, GABARAPL1, GABARAPL3, GABBR1, GABRA4, GABRB1, GADD45A, GADD45B, GALNT7, GBE1, GCHFR,
GEMIN2, GHITM, GLB1, GLI3, GLRB, GLRX, GLUL, GM2A, GMPR, GOT2, GPC4, GPM6B, GPN3, GPR88, GPRC5C, GTF2E1, GYG1, H1-10, H3-3A, H3-5, HACL2, HCRT, HDAC7, HK3, HMGB2,
HMGN1, HMGN5, HMOX1, HOXA3, HTR2B, ICAM1, ICMT, IER2, IER3, IFI44, IFIT1, IFIT1B, IFRD1, IFT20, IGF1R, IGF2BP2, IGFBP1, IL1RN, IL6R, INHBB, IRF2, ITFG1, ITGA5, ITGB1, ITPKC,
JMJD6, JUN, KAT8, KAZALD1, KBTBD11, KCNK7, KCNN4, KDELR3, KDM6B, KLF10, KLF4, KLF9, KLHL24, LAMA3, LEPROTL1, LIF, LIPC, LOXL1, LRP6, LRRC8D, LTA4H, LTB4R, LTBP1, MAB21L2, MAD1L1,
MAFF, MAGED1, MAOA, MAP2K7, MAP3K8, MAPK13, MAPK8IP3, MAPKAPK3, MCL1, MCM2, MCM6, MDH1, MED13L, MED20, MICA, MICALL2, MICB, MINPP1, MKNK2, MKRN1, MKRN4P, MLEC, MMP14, MMP3, MN1,
MOAP1, MRC2, MRPL11, MRPL42, MRPL49, MT1X, MT2A, MTCH2, MTHFD2, MTO1, MXI1, MYLIP, MYO15B, MYO1B, MYOC, MZF1, NAA11, NAMPT, NAT1, NAT2, NDN, NDRG1, NELL1, NFIL3, NFKB2,
NGDN, NID1, NIT1, NME5, NOP14, NOTCH1, NOVA1, NR4A3, NUDT1, NUDT18, NUP98, NXF1, NXT2, OCA2, ORAI3, ORC3, PABPC1, PABPC3, PALS1, PARD3, PCDHGA1, PCK2, PCOLCE, PDCL, PDGFC,
PDHB, PDIA5, PDZRN4, PELI1, PER1, PHC2, PHF21A, PIGA, PIGK, PIGN, PIM1, PLBD1, PLEK, PLIN2, PLK3, PODNL1, POLR3B, POLR3C, PPARD, PPARG, PPIC, PPP1R15A, PPT1, PRDX4, PRKAG2,
PRKCZ, PRPF3, PRR11, PRRC2C, PTAFR, PTGER4, PTN, PTPN22, PTPRD, RAD9A, RCN2, RFC2, RHOB, RHOBTB1, RND1, RNF113A, RNF19A, RPN2, RTP4, RYBP, SELPLG, SERPINE2, SKIC3, TBKBP1, TBXT,
TCF7, TCTN1, TFDP1, TFDP3, TGFBR3, TGIF1, TIMP4, TIPARP, TMCO1, TMED9, TMEM14A, TMEM230, TMEM243, TNF, TNFAIP3, TOB2, TOM1L1, TOX3, TRAF3IP2, TREM2, TRIB1, TRIM32, TRIP10, TXNDC15, TXNDC9,
TXNIP, TXNL4A, UBA5, UBL4A, UCK2, UCP2, UGCG, ULK1, UNC119B, UPP1, VANGL1, VEGFA, VOPP1, WAC, WDR5B, WNT5B, YIF1A, YIPF3, ZBTB16, ZFAND5, ZFP36, ZFP36L1, ZFYVE21, ZMAT3, ZNF180,
ZNF184, ZNF329, ZNF423, ZNF557, ZNF558, ZNF606, ZWINT
